Organism: Dictyostelium discoideum
Source: Gene Ontology annotations
Aspect: molecular function
Evidence codes: IBA biological aspect of ancestor; IEA electronic annotation

Genes annotated directly (4):
- DDB_G0278823 (hypothetical protein): enables, IEA; IBA
- fps (FDP synthase): enables, IEA; IBA
- ggps1 (geranylgeranyl diphosphate synthase 1): enables, IEA
- DDB_G0268742 (hypothetical protein): enables, IEA; IBA

GO term: dimethylallyltranstransferase activity
Catalysis of the reaction: dimethylallyl diphosphate + isopentenyl diphosphate = (2E)-geranyl diphosphate + diphosphate.
Identifier: GO:0004161
Synonyms: dimethylallyltransferase activity; geranyl diphosphate synthase activity
Parent terms: is a prenyl diphosphate synthase activity
